# PMC5637904-PATH-243-193-s015.xlsx-human Up In Ductal SOX11-Table S4A Upregulated Genes In Lesions And Tumours From DCIS-SOX11 Cells Compared To DCIS-lacZ Cells Injected Into The Mammary Duct

Organism: Homo sapiens
Source: Enrichr library Rummagene signatures
Set type: gene sets mined from supplementary tables of open-access papers
Resource: https://rummagene.com/

Labelled up (202):
PRICKLE1, ALKBH1, RGMB, SPRY1, DUSP6, TNIK, DNAJB5, ZBTB1, CMTR2, HORMAD1, RBM48, PAPSS2, FBXO17, ZBTB7A, ZFC3H1, TAF5L, NUPR1, SYTL2, DEDD2, TP53INP1, SLC4A8, ZHX1, GNAL, FBXO28, NFE2L2,
ZNF281, MCAM, CRY2, NDRG4, EDEM3, DOK3, LARGE2, GAMT, CLK4, FZD7, MAT2A, GBP3, ZNF219, ZNF503, NABP1, TNFAIP6, CFI, ZG16B, RAD51AP2, TFAP2B, PLK2, APTX, STC1, GAL3ST2, GNAI1,
DUOX1, TSC22D2, ZNRF2, S100A9, FILIP1, GBP2, NUFIP2, MARCKSL1, ZNF668, RND3, ANKRD50, RIMS3, RNF2, EPC1, GJA5, ZKSCAN5, CLEC11A, PIP, INTS6, SHISA2, MC1R, FLRT3, GBP1, FZD4, HSD17B2,
OLFM2, ZNF518A, CDH13, PIK3R1, EARS2, ELN, SACS, COLGALT2, MEX3A, IGSF9, MFAP3L, F5, LRIF1, GPATCH2L, MXD4, FABP6, HECTD2, DNAJB1, SLCO2A1, TMEM150A, PPM1D, MSL2, RAPGEF5, NNMT, FHL1,
HOXC13, CDR2, APOC1, A1BG, WASF3, TRIM35, S100A7A, S100A7, GPC4, GP1BB, FMOD, FBXO30, INKA2, ZFX, SPOPL, AGMO, QPRT, IRX6, CTSK, GOLPH3L, ROR2, FBLN5, DQX1, BTG2, TAF1A,
CSNK1D, SLC38A2, RHOU, RINL, FBXO31, DCUN1D3, SPOCD1, DGKA, S100A7P3, SEMA4G, RRP8, CLK1, SESN1, MTSS1, CHD1L, PPP1R3B, WNK4, GSTM1, ZNF202, ZBTB49, HS3ST3B1, STX6, ASB7, VAV3, TOLLIP,
KCTD7, MRAP2, SESN2, TMEM39A, ZBTB35, TNS1, DEF6, HSPBAP1, RAB7B, DYRK3, OLFM4, TNFSF14, CASP1, FAM171A1, GRK3, GATA3, COL17A1, PARD6G, SYT12, COX6B2, TBX18, KCNJ5, MED26, SOX4, FHAD1,
CLCA2, SLTM, GSTM5, GLI3, S100A8, GPR87, ERCC4, USPL1, IRX5, MTF1, PTPRS, KCND3, STOM, ARHGAP24, BCL11A, AJUBA, TMOD2, NCOA5, ENC1, LOXL1, CSRNP2, KCND1, DHX36, NOP2, SLC35F3,
TRIM6, SDC1

Study: PMC5637904
